Organism: Homo sapiens
Source: Harmonizome dataset NURSA Protein-Protein Interactions
Set type: interacting protein
Association: protein-protein associations by co-occurrence of proteins in complexes recovered using IP-MS
Measurement: protein complex by immuno-precipitation followed by mass spectrometry

Genes (4):
- ARG1 (arginase 1)
- TGM3 (transglutaminase 3)
- CDC42BPG (CDC42 binding protein kinase gamma)
- PAPOLA (poly(A) polymerase alpha)

Gene set: PPL
periplakin. The protein encoded by this gene is a component of desmosomes and of the epidermal cornified envelope in keratinocytes. The N-terminal domain of this protein interacts with the plasma membrane and its C-terminus interacts with intermediate filaments. Through its rod domain, this protein forms complexes with envoplakin. This protein may serve as a link between the cornified envelope and desmosomes as well as intermediate filaments. AKT1/PKB, a protein kinase mediating a variety of cell growth and survival signaling processes, is reported to interact with this protein, suggesting a possible role for this protein as a localization signal in AKT1-mediated signaling. [provided by RefSeq, Jul 2008] (NCBI Entrez Gene Database, 5493)
Link: http://www.ncbi.nlm.nih.gov/gene/5493
